Organism: Caenorhabditis elegans
Source: WormEnrichr library Coexpression Predicted GO Biological Process 2018
Set type: genes predicted for the term from their co-expression with genes already linked to it

Genes (126):
cbp-1, wnk-1, ssl-1, top-3A, egl-27, let-526, hmp-2, cdc-25.2, xpc-1, cmtr-1, hmp-1, jmjd-2, glp-1, pole-1, unc-40, mes-1, sqv-5, tlk-1, rcor-1, F26F2.7, npp-14, trr-1, wve-1, par-3, tra-2,
lin-38, pqn-80, fcho-1, snrp-200, sam-10, mes-4, gon-4, sin-3, sftb-1, ccar-1, smc-4, tam-1, cnt-2, spr-5, hcp-1, orc-1, let-711, mel-11, unc-34, lat-1, pig-1, dog-1, klp-20, spat-3, lem-2,
src-1, jmjd-1.2, gex-3, dpy-22, fcd-2, phf-10, chin-1, vab-1, csk-1, icp-1, apc-17, unc-71, ubr-5, dhhc-8, set-26, mcd-1, mig-5, top-2, lin-36, pbrm-1, lem-4, him-1, nos-3, cec-10, tim-1,
spd-1, rga-4, com-1, let-418, rsa-2, bet-1, hmr-1, mel-28, emb-5, scc-3, set-16, mrck-1, cdh-4, npp-21, dna-2, dpy-27, thoc-2, pqe-1, ani-1, ebax-1, coh-1, lin-13, sel-8, prp-8, arid-1,
pigw-1, mbk-2, lex-1, swsn-2.2, cyk-4, pfs-2, klp-19, wdr-20, taf-6.2, srgp-1, hcp-4, npp-3, fzr-1, cam-1, sur-2, afd-1, zyg-9, ama-1, nos-1, chd-3, pop-1, sel-5, hcp-6, scc-1, evl-14,
taf-2

Set: regulation of microtubule depolymerization (GO:0031114)
